# copper ion transmembrane transporter activity

Organism: Canis lupus familiaris
Source: Gene Ontology annotations
Aspect: molecular function
Evidence codes: IBA biological aspect of ancestor; IEA electronic annotation

Enables the transfer of copper (Cu) ions from one side of a membrane to the other.

Genes annotated directly (1):
- SLC31A1 (solute carrier family 31 member 1): enables, IEA; IBA

Genes annotated directly: enables, IEA (5):
ATP7A, ATP7B, SLC11A2, SLC31A2, SLC46A3

Identifier: GO:0005375
Parent terms: is a transition metal ion transmembrane transporter activity
Child terms with annotated genes: P-type monovalent copper transporter activity (2)
